microRNA set: embryonic pattern specification (GO:0009880)
Species: Mus musculus
Database: miEAA, GO Annotations indirect mature

microRNAs (85):
- mmu-let-7a-5p
- mmu-let-7b-5p
- mmu-let-7c-5p
- mmu-let-7d-5p
- mmu-let-7e-5p
- mmu-let-7f-5p
- mmu-let-7g-5p
- mmu-let-7i-5p
- mmu-miR-10a-5p
- mmu-miR-10b-5p
- mmu-miR-1195
- mmu-miR-1199-5p
- mmu-miR-122-5p
- mmu-miR-134-5p
- mmu-miR-136-5p
- mmu-miR-139-5p
- mmu-miR-140-3p
- mmu-miR-140-5p
- mmu-miR-146a-3p
- mmu-miR-149-5p
- mmu-miR-15a-5p
- mmu-miR-17-5p
- mmu-miR-183-5p
- mmu-miR-185-5p
- mmu-miR-18a-5p
- mmu-miR-18b-5p
- mmu-miR-1934-5p
- mmu-miR-1943-5p
- mmu-miR-1961
- mmu-miR-19a-3p
- mmu-miR-1b-5p
- mmu-miR-202-3p
- mmu-miR-20a-5p
- mmu-miR-23b-3p
- mmu-miR-23b-5p
- mmu-miR-24-3p
- mmu-miR-27a-3p
- mmu-miR-27b-3p
- mmu-miR-296-5p
- mmu-miR-297b-3p
- mmu-miR-3089-5p
- mmu-miR-30e-5p
- mmu-miR-31-5p
- mmu-miR-324-3p
- mmu-miR-329-3p
- mmu-miR-335-3p
- mmu-miR-338-3p
- mmu-miR-339-5p
- mmu-miR-3473a
- mmu-miR-3475-3p
- mmu-miR-362-3p
- mmu-miR-466a-3p
- mmu-miR-466b-3p
- mmu-miR-466c-3p
- mmu-miR-466d-3p
- mmu-miR-466e-3p
- mmu-miR-466f-3p
- mmu-miR-466m-3p
- mmu-miR-466n-3p
- mmu-miR-466o-3p
- mmu-miR-466p-3p
- mmu-miR-466q
- mmu-miR-467f
- mmu-miR-467g
- mmu-miR-470-5p
- mmu-miR-490-3p
- mmu-miR-493-3p
- mmu-miR-494-3p
- mmu-miR-497b
- mmu-miR-5099
- mmu-miR-5114
- mmu-miR-5133
- mmu-miR-5135
- mmu-miR-546
- mmu-miR-669c-3p
- mmu-miR-669m-3p
- mmu-miR-706
- mmu-miR-758-3p
- mmu-miR-7b-5p
- mmu-miR-804
- mmu-miR-875-5p
- mmu-miR-876-5p
- mmu-miR-882
- mmu-miR-9-5p
- mmu-miR-98-5p
